# NAPB

Organism: Homo sapiens
Source: miEAA, NPInter mature

microRNAs (73):
- hsa-miR-519d-3p
- hsa-miR-20a-3p
- hsa-miR-606
- hsa-miR-548o-3p
- hsa-miR-105-3p
- hsa-miR-4276
- hsa-miR-200b-3p
- hsa-miR-759
- hsa-miR-596
- hsa-miR-656-3p
- hsa-miR-519a-3p
- hsa-miR-124-3p
- hsa-miR-583
- hsa-miR-4262
- hsa-miR-19a-3p
- hsa-miR-4301
- hsa-miR-19b-1-5p
- hsa-miR-448
- hsa-miR-495-3p
- hsa-miR-633
- hsa-miR-106b-3p
- hsa-miR-513c-5p
- hsa-miR-543
- hsa-miR-466
- hsa-miR-497-3p
- hsa-miR-802
- hsa-miR-148a-3p
- hsa-miR-335-3p
- hsa-miR-9-3p
- hsa-miR-429
- hsa-miR-3156-5p
- hsa-miR-93-3p
- hsa-miR-664a-3p
- hsa-miR-548v
- hsa-miR-146b-3p
- hsa-miR-4298
- hsa-miR-323b-3p
- hsa-miR-514b-3p
- hsa-miR-200c-3p
- hsa-miR-632
- hsa-miR-548q
- hsa-miR-3143
- hsa-miR-141-3p
- hsa-miR-181d-5p
- hsa-miR-1226-3p
- hsa-miR-145-3p
- hsa-miR-362-3p
- hsa-miR-1224-3p
- hsa-miR-100-3p
- hsa-miR-181a-3p
- hsa-miR-138-2-3p
- hsa-miR-4288
- hsa-miR-96-3p
- hsa-miR-519b-3p
- hsa-miR-181b-5p
- hsa-miR-27a-3p
- hsa-miR-486-3p
- hsa-miR-17-3p
- hsa-miR-762
- hsa-miR-183-3p
- hsa-miR-375-3p
- hsa-miR-1323
- hsa-miR-20b-3p
- hsa-miR-1206
- hsa-miR-570-3p
- hsa-miR-519c-3p
- hsa-miR-181c-3p
- hsa-miR-526b-3p
- hsa-miR-302d-3p
- hsa-miR-1324
- hsa-miR-659-3p
- hsa-miR-106a-3p
- hsa-miR-1302
